# Nucleotide Excision Repair

Organism: Homo sapiens
Source: Harmonizome dataset Reactome Pathways 2024
Set type: pathway
Association: protein-pathway associations from curated pathways
Measurement: association by literature curation

disease cluster belonging to disease group other (Genetic Association Database)

Genes (108):
- ACTB (actin beta)
- ACTL6A (actin like 6A)
- ACTR5 (actin related protein 5)
- ACTR8 (actin related protein 8)
- AQR (aquarius intron-binding spliceosomal factor)
- CCNH (cyclin H)
- CDK7 (cyclin dependent kinase 7)
- CETN2 (centrin 2)
- CHD1L (chromodomain helicase DNA binding protein 1 like)
- COPS2 (COP9 signalosome subunit 2)
- COPS3 (COP9 signalosome subunit 3)
- COPS4 (COP9 signalosome subunit 4)
- COPS5 (COP9 signalosome subunit 5)
- COPS6 (COP9 signalosome subunit 6)
- COPS7A (COP9 signalosome subunit 7A)
- COPS7B (COP9 signalosome subunit 7B)
- COPS8 (COP9 signalosome subunit 8)
- CUL4A (cullin 4A)
- CUL4B (cullin 4B)
- DDB1 (damage specific DNA binding protein 1)
- DDB2 (damage specific DNA binding protein 2)
- ELL (elongation factor for RNA polymerase II)
- ERCC1 (ERCC excision repair 1, endonuclease non-catalytic subunit)
- ERCC2 (ERCC excision repair 2, TFIIH core complex helicase subunit)
- ERCC3 (ERCC excision repair 3, TFIIH core complex helicase subunit)
- ERCC4 (ERCC excision repair 4, endonuclease catalytic subunit)
- ERCC5 (ERCC excision repair 5, endonuclease)
- ERCC6 (ERCC excision repair 6, chromatin remodeling factor)
- ERCC8 (ERCC excision repair 8, CSA ubiquitin ligase complex subunit)
- GPS1 (G protein pathway suppressor 1)
- GTF2H1 (general transcription factor IIH subunit 1)
- GTF2H2 (general transcription factor IIH subunit 2)
- GTF2H3 (general transcription factor IIH subunit 3)
- GTF2H4 (general transcription factor IIH subunit 4)
- GTF2H5 (general transcription factor IIH subunit 5)
- INO80 (INO80 complex ATPase subunit)
- INO80B (INO80 complex subunit B)
- INO80C (INO80 complex subunit C)
- INO80D (INO80 complex subunit D)
- INO80E (INO80 complex subunit E)
- ISY1 (ISY1 spliceosome associated protein)
- LIG1 (DNA ligase 1)
- LIG3 (DNA ligase 3)
- MCRS1 (microspherule protein 1)
- MNAT1 (MNAT1 component of CDK activating kinase)
- NFRKB (nuclear factor related to kappaB binding protein)
- PARP1 (poly(ADP-ribose) polymerase 1)
- PARP2 (poly(ADP-ribose) polymerase 2)
- PCNA (proliferating cell nuclear antigen)
- PIAS1 (protein inhibitor of activated STAT 1)
- PIAS3 (protein inhibitor of activated STAT 3)
- POLD1 (DNA polymerase delta 1, catalytic subunit)
- POLD2 (DNA polymerase delta 2, accessory subunit)
- POLD3 (DNA polymerase delta 3, accessory subunit)
- POLD4 (DNA polymerase delta 4, accessory subunit)
- POLE (DNA polymerase epsilon, catalytic subunit)
- POLE2 (DNA polymerase epsilon 2, accessory subunit)
- POLE3 (DNA polymerase epsilon 3, accessory subunit)
- POLE4 (DNA polymerase epsilon 4, accessory subunit)
- POLK (DNA polymerase kappa)
- POLR2A (RNA polymerase II subunit A)
- POLR2B (RNA polymerase II subunit B)
- POLR2C (RNA polymerase II subunit C)
- POLR2D (RNA polymerase II subunit D)
- POLR2E (RNA polymerase II, I and III subunit E)
- POLR2F (RNA polymerase II, I and III subunit F)
- POLR2G (RNA polymerase II subunit G)
- POLR2H (RNA polymerase II, I and III subunit H)
- POLR2I (RNA polymerase II subunit I)
- POLR2J (RNA polymerase II subunit J)
- POLR2K (RNA polymerase II, I and III subunit K)
- POLR2L (RNA polymerase II, I and III subunit L)
- PPIE (peptidylprolyl isomerase E)
- PRPF19 (pre-mRNA processing factor 19)
- RAD23A (RAD23 nucleotide excision repair protein A)
- RAD23B (RAD23 nucleotide excision repair protein B)
- RBX1 (ring-box 1)
- RFC1 (replication factor C subunit 1)
- RFC2 (replication factor C subunit 2)
- RFC3 (replication factor C subunit 3)
- RFC4 (replication factor C subunit 4)
- RFC5 (replication factor C subunit 5)
- RNF111 (ring finger protein 111)
- RPA1 (replication protein A1)
- RPA2 (replication protein A2)
- RPA3 (replication protein A3)
- RPS27A (ribosomal protein S27a)
- RUVBL1 (RuvB like AAA ATPase 1)
- SUMO1 (small ubiquitin like modifier 1)
- SUMO2 (small ubiquitin like modifier 2)
- SUMO3 (small ubiquitin like modifier 3)
- TCEA1 (transcription elongation factor A1)
- TFPT (TCF3 fusion partner)
- UBA52 (ubiquitin A-52 residue ribosomal protein fusion product 1)
- UBB (ubiquitin B)
- UBC (ubiquitin C)
- UBE2I (ubiquitin conjugating enzyme E2 I)
- UBE2N (ubiquitin conjugating enzyme E2 N)
- UBE2V2 (ubiquitin conjugating enzyme E2 V2)
- USP45 (ubiquitin specific peptidase 45)
- USP7 (ubiquitin specific peptidase 7)
- UVSSA (UV stimulated scaffold protein A)
- XAB2 (XPA binding protein 2)
- XPA (XPA, DNA damage recognition and repair factor)
- XPC (XPC complex subunit, DNA damage recognition and repair factor)
- XRCC1 (X-ray repair cross complementing 1)
- YY1 (YY1 transcription factor)
- ZNF830 (zinc finger protein 830)

Link: https://reactome.org/PathwayBrowser/#/R-HSA-5696398
